Organism: Homo sapiens
Source: Harmonizome dataset GO Molecular Function Annotations 2023
Set type: molecular function
Association: gene-molecular function associations from curated gene annotations
Measurement: association by literature curation

Genes (7):
- MYOZ2 (myozenin 2)
- KCNE1 (potassium voltage-gated channel subfamily E regulatory subunit 1)
- MYOZ1 (myozenin 1)
- TTN (titin)
- BMP10 (bone morphogenetic protein 10)
- CSRP3 (cysteine and glycine rich protein 3)
- MYOZ3 (myozenin 3)

Set: telethonin binding
Interacting selectively and non-covalently with telethonin, a protein found in the Z disc of striated muscle and which is a substrate of the titin kinase. (Gene Ontology, GO_0031433)
Link: http://amigo.geneontology.org/amigo/term/GO:0031433
